Organism: Drosophila melanogaster
Source: Gene Ontology annotations
Aspect: biological process
Evidence codes: IEA electronic annotation

Genes annotated directly (2):
- ninaB (neither inactivation nor afterpotential B): involved in, IEA
- qless (qless): involved in, IEA

Further genes annotated to more specific terms (37):
- Akr1B (Aldo-keto reductase 1B)
- CG13833 (uncharacterized protein)
- CG15739 (uncharacterized protein)
- CG2065 (uncharacterized protein)
- CG2070 (uncharacterized protein)
- CG30491 (uncharacterized protein)
- CG30495 (uncharacterized protein)
- CG31075 (uncharacterized protein)
- CG3842 (uncharacterized protein)
- CG7675 (uncharacterized protein)
- Coq2 (Coenzyme Q biosynthesis protein 2)
- Dhdds (Dehydrodolichyl diphosphate synthase subunit)
- Dpm1 (Dolichyl-phosphate mannosyltransferase subunit 1)
- Dpm2 (Dolichyl-phosphate mannosyltransferase subunit 2)
- Dpm3 (Dolichyl-phosphate mannosyltransferase subunit 3)
- firl (firelighter)
- Fpps (Farnesyl pyrophosphate synthase)
- Hmgcr (HMG Coenzyme A reductase)
- Hmgs (HMG Coenzyme A synthase)
- Idi (Isopentenyl-diphosphate delta isomerase)
- jhamt (juvenile hormone acid methyltransferase)
- Jhe (Juvenile hormone esterase)
- Jheh1 (Juvenile hormone epoxide hydrolase 1)
- Jheh2 (Juvenile hormone epoxide hydrolase 2)
- Jheh3 (Juvenile hormone epoxide hydrolase 3)
- Ldsdh1 (Lipid droplet subset dehydrogenase 1)
- mdy (midway)
- Mvd (Mevalonate diphosphate decarboxylase)
- Mvk (Mevalonate kinase)
- naz (nazgul)
- ninaG (ninaG)
- Pdh (Photoreceptor dehydrogenase)
- Pdss2 (Decaprenyl diphosphate synthase subunit 2)
- Pmvk (Phosphomevalonate kinase)
- qm (quemao)
- Rdh1 (Retinol dehydrogenase 1)
- santa-maria (scavenger receptor acting in neural tissue and majority of rhodopsin is absent)

GO term: isoprenoid metabolic process
The chemical reactions and pathways involving isoprenoid compounds, isoprene (2-methylbuta-1,3-diene) or compounds containing or derived from linked isoprene (3-methyl-2-butenylene) residues.
Identifier: GO:0006720
Synonyms: isoprenoid metabolism
Parent terms: is a lipid metabolic process
Child terms with annotated genes: terpenoid metabolic process (28); isoprenoid biosynthetic process (18); isoprenoid catabolic process (5); polyprenol metabolic process (1); terpene metabolic process (1)
